microRNA set: lysophosphatidic acid phosphatase activity (GO:0052642)
Species: Homo sapiens
Database: miEAA, GO Annotations indirect mature

microRNAs (93):
hsa-let-7b-5p, hsa-miR-106a-3p, hsa-miR-1197, hsa-miR-122-5p, hsa-miR-124-3p, hsa-miR-1306-5p, hsa-miR-130a-3p, hsa-miR-130b-3p, hsa-miR-130b-5p, hsa-miR-1470, hsa-miR-183-5p, hsa-miR-198, hsa-miR-2116-5p, hsa-miR-24-3p, hsa-miR-26b-3p, hsa-miR-29a-3p, hsa-miR-29b-3p, hsa-miR-29c-3p, hsa-miR-301a-3p, hsa-miR-301b-3p, hsa-miR-3117-5p, hsa-miR-3127-3p, hsa-miR-3135b, hsa-miR-320a-3p, hsa-miR-320b,
hsa-miR-320c, hsa-miR-320d, hsa-miR-320e, hsa-miR-335-5p, hsa-miR-3652, hsa-miR-3666, hsa-miR-3672, hsa-miR-3926, hsa-miR-3973, hsa-miR-4284, hsa-miR-4287, hsa-miR-4295, hsa-miR-4423-5p, hsa-miR-4429, hsa-miR-4430, hsa-miR-4436a, hsa-miR-4469, hsa-miR-4524a-3p, hsa-miR-4524b-3p, hsa-miR-454-3p, hsa-miR-455-3p, hsa-miR-4667-3p, hsa-miR-4685-3p, hsa-miR-4700-3p, hsa-miR-4731-5p,
hsa-miR-4743-3p, hsa-miR-4753-3p, hsa-miR-4768-5p, hsa-miR-4778-5p, hsa-miR-5000-3p, hsa-miR-504-3p, hsa-miR-5088-3p, hsa-miR-5197-5p, hsa-miR-526b-5p, hsa-miR-539-5p, hsa-miR-548l, hsa-miR-548s, hsa-miR-5584-3p, hsa-miR-564, hsa-miR-5682, hsa-miR-5683, hsa-miR-600, hsa-miR-637, hsa-miR-6501-5p, hsa-miR-660-3p, hsa-miR-6741-3p, hsa-miR-6751-5p, hsa-miR-6752-5p, hsa-miR-6756-3p, hsa-miR-6803-5p,
hsa-miR-6809-3p, hsa-miR-6817-3p, hsa-miR-6833-3p, hsa-miR-6835-5p, hsa-miR-6842-5p, hsa-miR-6845-3p, hsa-miR-6864-3p, hsa-miR-6867-3p, hsa-miR-6871-3p, hsa-miR-6873-3p, hsa-miR-6881-5p, hsa-miR-6888-3p, hsa-miR-7110-3p, hsa-miR-7110-5p, hsa-miR-7113-3p, hsa-miR-744-3p, hsa-miR-8057, hsa-miR-942-5p
